GO term: phosphatidylinositol-4,5-bisphosphate binding
Species: Xenopus tropicalis
Database: Gene Ontology annotations
Description: Binding to phosphatidylinositol-4,5-bisphosphate, a derivative of phosphatidylinositol in which the inositol ring is phosphorylated at the 4' and 5' positions.
Identifier: GO:0005546
Synonyms: 1-phosphatidyl-1D-myo-inositol 4,5-bisphosphate binding; phosphatidylinositol 4,5-bisphosphate binding; PtdIns(4,5)P2 binding
Parent terms: is a phosphatidylinositol phosphate binding; is a phosphatidylinositol bisphosphate binding
Aspect: molecular function
Evidence codes: IBA biological aspect of ancestor; IEA electronic annotation; ISS sequence or structural similarity

Genes annotated directly (2):
- amer2 (APC membrane recruitment protein 2): enables, ISS; IBA
- exoc7 (exocyst complex component 7): enables, IEA

Genes annotated directly: enables, IBA (19):
avil, gsn, LOC100496020, mapkap1, plekha4, amer1, svil, picalml, snap91, exoc1, flii, amer3, vill, frmpd4, sestd1, scin, picalm, vil1, capg
